GO term: positive regulation of aldosterone secretion
Species: Homo sapiens
Database: Gene Ontology annotations
Description: Any process that activates or increases the frequency, rate or extent of aldosterone secretion.
Identifier: GO:2000860
Parent terms: is a positive regulation of mineralocorticoid secretion; is a regulation of aldosterone secretion
Regulates: positively regulates aldosterone secretion
Aspect: biological process
Evidence codes: IDA direct assay; IEA electronic annotation

Genes annotated directly (3):
- BMP6 (bone morphogenetic protein 6): involved in, IEA
- C1QTNF1 (C1q and TNF related 1): involved in, IDA PMID:18171693
- DAB2 (DAB adaptor protein 2): involved in, IEA
